Organism: Danio rerio
Source: Gene Ontology annotations
Aspect: biological process
Evidence codes: IMP mutant phenotype

Genes annotated directly (1):
- fgf16 (fibroblast growth factor 16): acts upstream of or within, IMP PMID:25357195

Further genes annotated to more specific terms (1):
cetn4

GO term: cell proliferation in forebrain
The creation of greater cell numbers in the forebrain due to cell division of progenitor cells.
Identifier: GO:0021846
Parent terms: is a neural precursor cell proliferation; part of forebrain development
Child terms with annotated genes: interkinetic nuclear migration (1)
